# dendritic plasmacytoid B220+

Organism: Mus musculus
Source: Enrichr library Mouse Gene Atlas
Set type: genes expressed above or below average in a tissue or tissue sample
Resource: http://biogps.org/downloads/

Genes (214):
0710001A04Rik, 2610011I18Rik, 2810404I24Rik, 3100002H20Rik, 4632404H12Rik, 4732423E21Rik, 4921504P20Rik, 4930544F09Rik, 4930546C10Rik, 4930573G07Rik, 4931412I15Rik, 4931428A05Rik, 4933421D24Rik, 4933424M12Rik, 5033423O07Rik, 5430435K18Rik, 5830420C07Rik, 5830426K05Rik, 5830432F11Rik, 5830487K18Rik, 6430711C07Rik, 6530402F18Rik, 6530409C15Rik, 8430401P03Rik, 9330133O14Rik,
9430063H18Rik, 9430083A17Rik, 9430087J23Rik, 9530006O14Rik, A130078K24Rik, AA414903, Abhd17b, Ccr9, Adam4, Angpt4, Anks3, Api5, Arhgap17, Arpc5l, AU015449, AU021128, AW121686, BC031781, Bloc1s2, C030013G03Rik, C430042M11Rik, C76132, C76751, C79122, C79329,
C80171, Cacna1e, Ccdc134, Ccdc162, Cd160, Cd209a, Cd209c, Cd209d, Cd209e, Cd4, Cd47, Cd7, Cdc14b, Ceacam10, Cldnd1, Clec10a, Clec4g, Cnot2, Cpped1, Ctsh, Cxcr3, Cyb561a3, D1Ertd84e, D2Ertd295e, D4Ertd179e,
D7Ertd413e, D7Ertd558e, D8Ertd503e, Dclre1c, Dcps, Dennd4a, Dnaaf5, Dnajc13, Dnajc7, Dtx2, DXErtd242e, E030016H06Rik, E030024N20Rik, Eepd1, Eldr, Eps15, Erbb4, Erlin1, Fbrsl1, Fbxw16, Fgr, Fmnl2, Fndc3a, Galnt11, Gcm2,
GM10003, Gm1965, Gm5547, Gm829, Gm9779, Gpr146, Gpr35, H13, Havcr1, Herc2, Hmgcr, Iffo1, Ifnar1, Ifnar2, Ighg, Il17rb, Inpp4a, Irf8, Itga4, Itsn1, Kat6a, Kctd3, Klk1b27, Klra17, Kmo,
Kynu, L3mbtl3, Lag3, Lair1, Lin54, Lman2l, LOC100503470, LOC100503647, LOC553096, LOC625360, LOC73899, Lrp8, Map1lc3b, Mctp2, Mex3c, Mir425, Mknk1, Mgat1, Mvb12a, N4bp1, Nfya, Ntrk3, Or55b4, P2rx4, P2ry13,
Pabir1, Phxr1, Pkn1, Pld4, Plekhm3, Plxdc1, Ppfia4, Prcp, Prmt2ip, Rab33b, Rabgap1l, Rad51b, Rcbtb2, Rell1, Rnase6, Rnf122, Rnf220, Rps6ka1, Runx2, Sclt1, Selenot, Sema4b, Sema4c, Serpinb12, Siglech,
Sla2, Slc25a53, Slc44a1, Slc49a4, Slc9a1, Slf2, Smim5, Smyd1, Snx18, Snx5, Sorcs1, Srgap3, St8sia1, St8sia4, Tbc1d8, Tcf12, Tcf4, Tcstv3, Tcstv6a, Tlr12, Tlr7, Tmem167b, Tmem229b, Trappc5, Treml2,
Trib1, Trmt2a, Tubgcp5, Ube2v2, Usp15, Vars2, Washc3, Xkrx, Zdhhc13, Zdhhc14, Zfp599, Zfp658, Zfp691, Zxda
